microRNA set: heteroduplex DNA loop binding (GO:0000404)
Species: Homo sapiens
Database: miEAA, GO Annotations indirect mature

microRNAs (33):
- hsa-miR-103a-3p
- hsa-miR-107
- hsa-miR-1184
- hsa-miR-1306-5p
- hsa-miR-155-5p
- hsa-miR-25-3p
- hsa-miR-3065-3p
- hsa-miR-3135b
- hsa-miR-331-3p
- hsa-miR-3649
- hsa-miR-3652
- hsa-miR-4430
- hsa-miR-4446-3p
- hsa-miR-4453
- hsa-miR-4492
- hsa-miR-4498
- hsa-miR-4538
- hsa-miR-4732-3p
- hsa-miR-4750-3p
- hsa-miR-4757-5p
- hsa-miR-483-5p
- hsa-miR-492
- hsa-miR-5001-5p
- hsa-miR-505-5p
- hsa-miR-5193
- hsa-miR-5196-3p
- hsa-miR-6744-3p
- hsa-miR-6801-3p
- hsa-miR-6810-3p
- hsa-miR-6846-3p
- hsa-miR-6859-3p
- hsa-miR-6878-3p
- hsa-miR-762
